Pathway: Intracellular signaling by second messengers
Species: Rattus norvegicus
Database: Reactome, Enrichment Map gene sets
Identifier: R-RNO-9006925.1
Note: members projected from human orthologs

Genes (242):
Fgf23, Hdac2, Adcy9, Pdgfa, Usp7, Fgf18, Il1rl1, Rheb, Mta2, Psmd2, Ubbl1, Myd88, Psma2, Pdpk1, Esr2, Cd19, Fgf10, Prkar1a, Fgf17, Rps6kb2, Pdgfra, Irak4, Rnf146, Mta3, Xiap,
Kitlg, Csnk2b, Psmb6, Psma4, Psma3, Psmd11, Ptpn11, Psma5, Lamtor5, Cdkn1b, Gatad2a, Rptor, Fgf3, ENSRNOG00000066475, Pik3cb, Mdm2, Psmc6, Pip4k2b, Pik3cg, Strn, Tgfa, Flt3, Ubb, Chuk, Ppp2r1b,
Psmb6l1, Prkcg, Cd80, Trib3, Psmc5, Areg, Fgfr3, Rragd, Psmc2, Akt2, Gatad2b, Hgf, Prkar2a, Nrg3, Psma6, Tnks2, Foxo6, Il1rap, Prkcd, Fgf2, Tnks, Frk, Ier3, Rictor, Wwp2,
Src, Rragc, Ubc, Calm3, Kl, Adcy7, Fgf22, Irs1, Chd4, Foxo3, Fgfr4, Gab1, Psmb2, Esr1, Hbegf, Mapkap1, Grk2, Erbb2, Pde1c, Pip5k1a, Pip5k1b, Mapk1, Prex2, Fgfr2, Ereg,
Psma1, Nr4a1, Mbd3, Psmc3, Nrg2, Foxo1, Fgf5, Pten, Fgf20, Psmd12, Akt1, Sgk1, Mta1, Chd3, Fgf8, Rraga, Maf1, Lck, Psmd1, Traf6, Adcy3, Prkce, Fgf19, Klb, Csnk2a1,
Psmc1, Pip4k2c, Prkca, Mtor, Akt3, Psma7, Adcy2, Bdnf, Psmd7, Psmb5, Adcy4, Camkk1, Cd86, Mkrn1, Pde1a, Pde1b, Psmd13, Irak1, Ppp2r1a, Irs2, Mlst8, Rac1, Adcy1, Hdac1, Fgf4,
Adrm1, Camk4, Adcy8, Erbb4, Fgf1, Lamtor1, Ppp2r5b, Camkk2, Rbbp7, Casp9, Psmc4, Prkar1b, Pik3r1, Fgfr1, Vav1, Slc38a9, Rhog, Frs2, Otud3, Il33, Cdkn1a, Psmd8, Kit, Rragb, Csnk2a2,
Them4, Prr5, Erbb3, Psmd6, Psmb4, Pik3ap1, Fgf9, Stub1, Prkar2b, Lamtor3, Met, Cd28, Ntf4, Usp13, Insr, Trat1, Pik3r6, Egfr, Psmd14, Fgf7, Adcy5, Fgf6, Psmb7, Phlpp1, Pml,
Ppp2r5e, Pik3r5, Psmb1, Pik3r2, Ntrk2, Ppp2r5c, Prkaca, Icos, Ntrk3, Egf, Ppp2cb, Rac2, Mapk3, Pik3ca, Btc, Ppp2ca, Sall4, Psmd3, Lamtor4, Prkacb, Akt1s1, Pip4k2a, Adcy6, Ins1, Ppp2r5a,
Pdgfrb, Trim27, Gab2, Ppp2r5d, Fyn, Pdgfb, Nedd4, Grb2, Pik3cd, Rps27a, Fgf16, Foxo4, Pik3r3, Tsc2, Ntf3, Pip5k1c, Psmb3
